Organism: Homo sapiens
Source: ChIP-Atlas target genes
Method: ChIP-seq peaks within 5 kb of the transcription start site, averaged over public experiments; at most 1,000 genes are listed

Genes ranked by mean peak score (1000):
SPATC1L KLF5 PRKACA ARRDC4 COQ8A FBH1 ANKRD16 TRAF2 PGP BRICD5 ZNF775 TEPSIN NDUFAF8 TMEM45A BMAL1 DENR TOM1L2 DRC3 RAB5B UBALD2 KAT7 ZFYVE21 XRCC3 PSPN ALKBH7
AP3M2 ABHD2 PROSER3 HSPB6 RASSF7 LMNTD2 ACAP2 MANF ANKRD39 EIF2AK3 NLK KIF1B KDM4B ATP5F1B P4HB ATG9B ABCB8 CNOT1 CAMTA1 YPEL2 WDR97 MAF1 GLRX5 HNRNPC ARID4A
JPT2 TDRKH SP2 TUBB4B FAAP24 CEP89 HOMEZ EIF4A1 AK2 DOLPP1 ANP32A STAP2 MPND LRCH4 FBXO24 UTS2R SPRYD3 CEP131 HYCC1 TCERG1 PODNL1 DCAF15 ZNF77 PABPN1 ZNF687
SH3GL1 CHAF1A RRBP1 HSPA5 DCUN1D4 PNPLA6 ZMYM2 TCF19 CCHCR1 TOP2A DNM2 FYN GATAD2A TMEM94 CENPA SPTLC2 ZSWIM1 KCNAB2 DCAF7 SIPA1L2 ZSCAN20 ZNF654 CGGBP1 SORT1 SKA2
PRR11 TMEM160 TOM1 PYCR2 MSMO1 UBE2C PHPT1 MAMDC4 CCNL2 H2AZ2 OSBP STK11 RCN2 CANX HGS ARL16 PDK2 TPRN TMEM203 NDOR1 SARNP ORMDL2 SPAG7 TRAFD1 TRIP10
NUMB GPR108 TXNDC16 GPR137C TMEM53 ARMH1 NLRX1 G3BP1 SDF2L1 TEDC1 CRIP1 ZNF574 RBM27 FZD1 TMEM60 PHTF2 BCL2L1 ZBTB18 CNPY3 ZBTB32 MPV17L2 ARL17B ARL17A EFNB2 FLAD1
OGDH CIC RAB40B GLCCI1 TICRR ELAVL3 RHPN1 PRADC1 CCT7 PIN1 STT3A FER CHCHD6 LENG1 MYH10 USP35 KCTD21 DNAJB5 KHSRP ZSWIM4 GLIS1 PITPNM1 EVI5L SLC25A25 NAIF1
CHD6 NCDN KIAA0319L CYRIB ZNF8 SFXN5 CCDC61 NADSYN1 DHCR7 WHAMM FSD2 HNRNPL ACTN1 WBP1 INO80B QRICH1 ZNF143 PRKCZ MTMR4 GATAD2B JUP RFX1 ZNF555 RAB3A DGCR8
PRR14 PTBP1 STIP1 YWHAQ CDR2 RHBDF1 MPG PACSIN2 MTFR2 MXD4 PWWP2A HBP1 SP1 NGDN ARF3 SAP30L FAM76A BPGM LRRC45 CENPX MTMR12 SHKBP1 RAB11B NARF ZBTB3
SPOCD1 NUCB2 IFT27 FAM117A ZNF335 ZNF746 EBI3 NFATC2IP BCAS3 EIF5 TMEM218 LOC101927572 ALKBH6 SPSB3 CDK12 RCL1 CNOT3 KANSL1 PRRC2B ERI3 AKAP8 HSP90B1 YIF1A TMEM151A UGP2
PGD ROGDI UNG ALKBH2 WDR81 KCTD2 ATP5PD RAB4B MIA SLC12A4 LPIN1 ATP5IF1 CREB3L2 MAP2K2 WFS1 TOMM40 NUDT16 OSCAR NDUFA3 ATG9A ANKZF1 MAP4 FDFT1 FMNL3 TNRC6B
GLCE SLC25A42 MTOR MACO1 SCAI HACL1 BTD VBP1 ETV5 SETD1A GID4 ATPAF2 SLC35E2B ATP6AP1 TSPAN15 MSANTD4 HMGCS1 HDGFL2 LRRC56 HRAS UBFD1 EARS2 CCDC102A FARSA CALR
MXD1 RBM42 ZSWIM3 PANK2 ACOT8 SNRNP25 POLR3K NSDHL CETN2 HHIPL1 CCDC85C BAHCC1 ATP6V0E2 LAMTOR4 PAIP2B PCYOX1L ZNF564 RPN2 MROH8 CYTH2 ZCCHC14 BTBD10 MYH9 KAT6B ZNF691
DDOST DAZAP2 NUDT2 KIF24 ERCC6L2 RGS9BP ANKRD27 LSM4 SEL1L MARCHF2 WDR6 CENPM RFWD3 TULP3 YJU2 PHF20 SRP9 ZDHHC12 SRM TYK2 PNPO PLAG1 CHCHD7 FBXO5 HERC3
COPZ1 CREBRF RUVBL2 GYS1 NFE2L1 TTC23 TANGO2 LRRC28 ARVCF CCNF NUDT16L1 CNEP1R1 CPPED1 TSKS OSBPL2 AP2A1 PNKD AAMP EHBP1 RALGPS1 MVD ACTL6A C22orf39 ORC2 MTR
GTF2IRD2B ADD1 PNCK DRAM1 TLE4 NCOA2 SLC26A2 MPZL1 PDIA4 MRPL34 LCA5 INTS3 ST3GAL3 CFAP43 GOLPH3L PPP2R5A PPM1K USP1 USHBP1 BABAM1 PDP2 RNF5 AGPAT1 ANP32E WDR25
WARS1 DDA1 KMT5C RNF13 ZMYM5 SPATA2 CTPS1 PLCL1 LMCD1 CEP68 ANKHD1-EIF4EBP3 ANKHD1 DDX39A CYB5A FXN GOT1 VCP SHC1 CKS1B SSR4 IDH3G SEMA4B CCDC77 C9orf85 ABHD17B
CYLD HNRNPAB MAP3K3 DROSHA C5orf22 NEMP1 OPA3 TTBK2 RUVBL1 HNRNPR MON1B SLC39A3 NF2 RAB39A GPR84 RWDD1 PER1 CDKN3 JPT1 CKAP2L TTC38 PKDREJ KPTN PCNT C21orf58
CRELD2 ALG12 TRIM45 CNNM3 IARS1 MKNK2 KLHDC8B CCDC71 TMEM9B KATNB1 FAM222B RPS11 TMTC4 PRPF40A ARL6IP6 EFR3A ATP5F1E TBC1D10B MYL11 UVRAG IGSF9B MRTFA SLC26A8 MAPK14 SLX1B
SLX1A BOLA2B BOLA2 IREB2 XPO1 SCUBE1 ZBTB5 RFX2 KPNB1 TSLIG1 RBBP4 DUSP7 ANKFY1 RPLP0 ASF1B OTUB2 TSLIG3C HNRNPLL PPP2R5E LAPTM4A ISOC2 WDCP MRPL37 CYB5R5 GNA12
YJU2B PLPBP RBM4 SLC25A11 RNF167 GAS2L1 KLF6 IVD STK40 IP6K1 WIPI1 LCN12 C8G OLFML2A NR6A1 MZT1 CDC25C CCNJ BORA RBM15 KMT5A TKT NOC2L KLHL17 TPCN1
DRC10 ATP5MC1 NAP1L4 HAGH FAHD1 NRL DCAF11 PDE6D COPS7B FAM204A RPS6KA5 DGLUCY TMPO CABIN1 CHD8 PSMA5 SFN RS1 PPEF1 BOLA2-SMG1P6 DHCR24 GALNT18 KXD1 HDAC1 AEN
STIL PCNX3 MAP3K11 TBCB POLR2I OVOL3 ZNF774 TPRG1L PRR14L DEPDC5 HSF2 XAB2 PCP2 SFPQ SRGAP2 RUMY1 DICER1 PPFIBP1 RBM14-RBM4 RBM14 ENSA PHKG2 DCTN4 MBOAT2 RNF34
PGK1 CACTIN SLC2A8 CHLSN ASXL1 LINC02210-CRHR1 SNX32 HIBADH IMMP1L ELP4 CDC20 RRP9 PARP3 STARD7 GGCT SAXO6 DDX49 COPE AGFG2 NAT16 GTF2H4 PRICKLE3 C14orf93 NDUFS8 YBX1
CAT MVK TRIM9 CKAP5 CHD9 TRAPPC6B PNN ZNF724 MEAK7 STXBP4 PPP1R13L POLR1G COX11 RNF31 PSME2 EMC9 HLTF HNRNPUL1 LUC7L2 TROAP FOXK2 IER5L PER2 MTHFSD MSTO1
INPP5B NOL6 CBLB FRYL REX1BD ZNRF4 DIO1 MRPS5 PCLAF SMCO4 UBN1 GLYR1 SPAG8 HINT2 EDF1 PDXP FRMD5 DAPK3 RMI1 HNRNPK PRDM7 CEBPG TTLL5 MSH5 ERG28
CLIC1 DLGAP4 ELAC2 PAF1 YPEL1 H4C16 H2AJ RLN2 DDX19B AARS1 CACNA1G SRRD HPS4 RTRAF ZC3H7A MAPK9 GTF3C5 ECHS1 SIN3A ACYP1 PTPN4 ADRM1 RAB40C WDR62 THAP8
TMEM120A ATF7-NPFF ATF7 TUBGCP5 CTTNBP2NL DCBLD2 C7orf57 CACNA1H PPP4R3B RLN1 SIVA1 PGAP2 SFXN3 PDZD7 PMF1-BGLAP PMF1 ASL PSAT1 ZZZ3 DNAAF3 ZNF875 DUSP1 ERCC2 PITX3 GBF1
ZDHHC9 PDIA6 GRPEL2 PDLIM7 MFSD12 PLA2G15 SMARCA2 RSBN1L ZSCAN32 ZNF174 IL6ST BBS12 ADAM19 TCF3 PDE8A DRG2 MLX COASY MTRR FASTKD3 PGPEP1 TECPR1 GNAZ SSR3 RNF41
NABP2 SLC25A28 GET3 ABL1 OSCP1 METTL13 FICD CEP85 RTN4 GSK3B PLEKHA8 POLD2 KANK3 SLC25A38 EIF3L ANKRD54 AMOT GTPBP6 USP16 BAZ1B OARD1 NFYA PPP5D1P CALM3 BRPF3
GRK6 LBR CDK5RAP3 INS NPTN USF3 STPG1 NIPAL3 SSX2IP BUB1 POLR1D LNX2 ERGIC3 ETFA LMAN2L SWSAP1 TIPIN BBX OSBPL9 MPRIP CDC5L TESK2 CNTRL TSACC MIIP
CCT3 MCM5 TOP2B VPS37C CNBP ZNF436 EXOC4 ATP7B ALG11 TADA2B CFAP184 RMI2 IBTK TRIM68 ZBED5 ELMO2 TRMT1 NACC1 UACA RGMB STAT3 CYP2R1 COTL1 MORF4L2 CDC25B
SACK1D CHCHD2 INTS4 PRMT1 HNRNPA1 CBX5 CEP41 PPIA TCP1 NR2C2 MRPL18 SELENOI ADGRF3 RECQL GOLT1B RPL18A WDR45 MYH14 CLK3 MLLT1 UBE2I MIEF2 FLII FHIT SRGAP2C
RUMY2 DRC4 DBNDD1 TIGD3 NEK10 ONECUT2 CALU KCTD9 CDCA2 EZH2 ABR ZNF668 ZNF646 ZBTB8B SETD3 CCNK PCGF2 SLC38A10 SH3GLB2 MAD1L1 TJP3 RAB8A FAR1 WAPL ELAVL2
F11R SOCS5 TAS1R1 NOL9 LMAN2 MPHOSPH8 NCAPD2 MRPL51 EIF2B2 CNNM2 LIN52 ALDH6A1 HABP4 E2F7 FEM1B SPC24 GDPD3 PPP1R3F VPS35 WASF2 ZBTB9 MARCHF3 PRDX1 ARL4A AGPAT5
LCK CCNG1 SUN1 SAFB2 SAFB KLHDC10 COQ7 ARAF CKS2 MAGI3 MSH2 PSENEN LIN37 UNK H3-3B SYVN1 BRIP1 ZNF367 GTPBP1 WDR73 NMB AKNA SLC25A19 RRAGC FKBP5
ID2 LMBR1L PRR5-ARHGAP8 PRR5 ZWINT SOD2 ACAT2 SLC25A4 H2BC12 H2AC12 ACTR1B NBEAL2 CCDC12 TOMM40L APOA2 SGSM1 UBALD1 TMEM79 SMG5 RNF181 SCLY ARHGAP19 E2F1 ARF1 BRWD1
SANBR BAHD1 SMIM24 H2AX FOXP3 ZNF57 WDR38 SLC46A3 DYNLL1 SPRING1 RNFT2 KANSL2 E2F3 INCENP ENTPD7 MTCL2 NPC2 ISCA2 NFYC FAM220A FLNA EMD ITGB3BP EFCAB7 AKTIP
ERCC1 ZC3H6 TMEM209 SSMEM1 FAM167B DERL3 NCAPG MECP2 EHD4 MARCHF7 CASTOR1 KCTD7 DDX50 OGFOD1 NUDT21 JOSD1 RND1 PKD2L2 ASPM KLHL25 BBC3 RUMY3 SAMTOR HMGCR SELENOO
UHRF1 ATF4 UFD1 CDC45 SUFU ACTR1A DCAF4 DBP STX5 TMEM161A LARP4B PI4K2A PSPH CCT6A FASN ZMYM3 TMEM256 NLGN2 ILF2 SP3 MNX1 IFFO1 MMP17 NRXN2 CCDC66

Factor: RBM25 (RNA binding motif protein 25)
